Organism: Homo sapiens
Source: ChEA3, Enrichr query co-occurrence library
Content: the 300 genes that most often appear with the factor in gene lists submitted for enrichment analysis

Co-occurring genes (298):
EGR1, BHLHE40, NCOA3, PXDN, DUSP12, KLF6, HOOK2, JUN, ARID5B, DUSP6, FOSL2, FOS, TNFAIP3, ATF3, CDKN1A, ATXN1, SGK1, ETS1, HIVEP1, BCL6, JUNB, PIK3R1, ZFP36L1, NR3C1, SERPINB8,
DLEC1, AHNAK, GADD45B, DDIT4, DUSP5, TRAF3, HHAT, ITPR1, PDE4B, THBS1, PHLDA1, BTG1, NFKBIA, KLF9, VEGFA, AURKB, SMAD3, LRIG1, IER3, MEF2C, PTGS2, KLF4, RORA, NR4A2, IRF1,
CD44, UTRN, SOCS3, CITED2, BIRC3, BTG2, SYNE1, NR4A1, MYC, HOOK1, IRS2, NRP1, PLPPR3, NAV2, ALCAM, DST, TRIB1, NRIP1, PSD3, KLF10, KDM6B, NR4A3, SAMD4A, PRNP, NFKBIZ,
RUNX1, ZFP36, NEDD9, CRIM1, TCF7L2, AKAP12, PFKFB3, DPYSL2, NFIL3, FOXO3, RHOB, NDRG1, ITM2C, RGS2, SMIM29, NEDD4L, SDC4, ST3GAL1, ERRFI1, POLR1G, MRTFA, PRDM1, ETS2, FLNB, ICAM1,
DDR2, CHD6, ATP2B1, JARID2, HECA, FNDC3B, TXNIP, LONP1, ABCA1, HIF1A, PLK2, GATD3, SORL1, SMARCA2, ABLIM1, NFKB1, ZFHX3, CPEB4, JAG1, GADD45A, CTDSP2, ZBTB20, PDPK1, FN1, SLC38A2,
ID3, FOXP1, BACH2, ZEB2, MARCKS, CNTN1, ID2, EPAS1, MAFF, PRKCE, PLPP3, ANK3, PPP3CA, TRIO, FOXO1, CCN1, ARL4C, NFIA, ATP1B1, INHBA, AHR, ENC1, PKN1, SMAD7, IER5,
CCN2, CCND2, ADM, KLF7, TGFBR2, VCAN, AKT3, SATB1, FYN, PTP4A3, SLC7A11, ZFP36L2, DUSP4, ELL2, NELL2, NFIB, ZMIZ1, CDK6, AKAP13, CDC42EP3, NFKB2, TSC22D1, CACNA1A, BASP1, MACF1,
PLXNA2, NAMPT, CFLAR, CCND1, ARRDC3, VIM, EGFR, ZHX2, APP, IL6ST, DCLK1, NCOR2, SOX4, MICAL2, CAMK2D, IRS1, TIMP3, STAT1, ATP2B4, SERPINE1, EMP1, CELF2, SPTBN1, LMO4, RND3,
IGF1R, RERE, TRPS1, ANK1, HDAC9, MBNL2, BCL2, GEM, ETV6, IRAK2, ZSWIM6, GJA1, MAP1B, NFIX, DOCK4, DUSP10, EGR2, MYO10, PDE4D, EGR3, SIPA1L1, AFF1, PRKCA, CYFIP2, CHD7,
PRKCSH, HBEGF, CSRNP1, RASGRP1, KLF13, C1D, MYCBP2, LPP, ABTB2, MAF, LAMC1, PDE4DIP, KDM7A, MT2A, CSF1, TNS3, RAPGEF2, DOCK9, CELSR1, GAS7, FOSB, NUAK1, PMEPA1, LMO7, PTPRJ,
SOCS2, STAT3, PCDHB16, ANXA1, PLCB1, MGLL, CBLB, TNS1, CEBPB, JMJD1C, CEMIP2, CD55, HIPK2, MLF2, ARHGEF3, HIVEP3, CPEB2, TANC2, MAFB, TENT5A, CXCL10, NFAT5, KITLG, PLEC, EPHA4,
LPAR1, ATP2A2, TNFAIP2, FHL2, GNPDA1, PNRC1, SASH1, ITGA6, EXT1, PARP14, SVIL, FAT1, LDLR, TNC, PITRM1, SERPINE2, SEMA3C, SLC38A1, MYH9, ADAMTS1, CLIC4, EFNB2, MEIS2

Transcription factor: HIVEP2 (HIVEP zinc finger 2)
